Gene list: BAZ1B
Species: Homo sapiens
Database: Harmonizome dataset PhosphoSitePlus Substrates of Kinases
Description: bromodomain adjacent to zinc finger domain, 1B. This gene encodes a member of the bromodomain protein family. The bromodomain is a structural motif characteristic of proteins involved in chromatin-dependent regulation of transcription. This gene is deleted in Williams-Beuren syndrome, a developmental disorder caused by deletion of multiple genes at 7q11.23. [provided by RefSeq, Jul 2008] (NCBI Entrez Gene Database, 9031)
Link: http://www.ncbi.nlm.nih.gov/gene/9031
Set type: kinase
Association: substrate-kinase associations from low-throughput or high-throughput phosphoproteomics data
Measurement: association by data aggregation

Genes (1):
- H2AX (H2A.X variant histone)
